Bacillus mojavensis: curated Gene Ontology annotations
Source: UniProt-GOA
Evidence codes: ISS sequence or structural similarity

extracellular region (cellular component, GO:0005576)
- comX (ComX pheromone): located in, ISS
